Gene list: SK-PN-DW
Species: Homo sapiens
Database: Enrichr library DepMap WG CRISPR Screens Sanger CellLines 2019
Set type: genes whose CRISPR knockout reduces the fitness of a cancer cell line
Resource: https://depmap.org/

Genes (290):
ACLY, ACSL3, AGPAT1, AKR1C2, ALG13, ANAPC15, ANGPTL5, ANKMY2, ANKRA2, ANLN, ARFRP1, ARHGEF2, ARL1, ARMC10, ASH2L, ATL1, ATL2, ATP5F1C, ATP5PD, ATP5PO, BAP1, BCAP29, BIRC6, BRD2, BRD8,
BTAF1, BUD13, C12orf75, C8orf44, CAB39, CAPZA2, CCNL1, CDCA5, CDIPT, CDK12, CDK2, CENPO, CENPP, CENPQ, CENPT, CEP295, CEP55, CETN2, CETN3, CFDP1, CHD4, CHORDC1, CIMAP3, CIMIP1, COG1,
COG2, COG3, COG4, COG7, COG8, COMMD8, COPS3, COX19, COX20, CRLS1, CWF19L2, CYP3A43, DAZL, DCTN4, DCUN1D4, DDX50, DDX51, DEFB4A, DHPS, DNAAF10, DNAJA1, DNAJC11, DNAJC19, DPY30, DYNLL2,
DYRK1A, EAPP, EED, EEF1G, EEF2KMT, EIF1AY, ELAVL1, ELP2, ELP5, ELP6, EMC1, EMC2, EMC3, EMC7, EPC1, ERLN, FAM133A, FAM133B, FAM9B, FBXO25, FEN1, FLI1, GABPB1, GAPDH, GET3,
GET4, GKAP1, GLE1, GLRA2, GNG5, GOLT1B, GPHRA, GPHRB, GSK3B, GTF2H4, H3C15, HIGD1A, HIKESHI, HNRNPM, HSP90B1, ICE2, IER3IP1, IFNA4, ING3, INTS10, INTS13, INTS5, IPO7, IQCB1, JTB,
KAT5, KDM2A, KDM5C, KIFBP, KISS1, KLF16, KPNA4, KRTAP1-3, KRTAP9-2, KRTAP9-3, KRTAP9-6, LACC1, LMO7DN, LMOD1, LOC152586, LYRM7, MANF, MARCHF5, MBD3L3, MCL1, MED1, MED26, MED29, METAP1, METTL15,
MIMS1, MIOS, MIS18A, MIS18BP1, MLST8, MMGT1, MMS19, MPHOSPH6, MREG, MRPL38, MTERF3, MVD, NAE1, NBAS, NCKAP5L, NDC1, NDE1, NDOR1, NDUFA5, NFYA, NHLRC2, NIT2, NMT1, NOC4L, NOP2,
NOP9, NPY1R, NSMCE2, NSMCE3, NSMCE4A, NUMA1, NUP35, OIP5, OXA1L, PAF1, PARL, PGK1, PIK3C3, PIK3R4, PLA2G10, POC1B-GALNT4, POGLUT2, POLR2M, POU2F1, PPIL1, PPP1R15B, PPP3CB, PSG11, PTAR1, PTPMT1,
RAB18, RAB1A, RAB3GAP2, RAB6A, RAD9B, RANBP2, RARS2, RBM48, RCOR1, RFC1, RGL4, RGP1, RGS13, RIC1, RNF168, RPL10, RPL39L, RPN1, RPRD1A, RSPH9, RTRAF, SCAF11, SCAP, SCNM1, SHLD2,
SKP2, SMG7, SMS, SNIP1, SNRPC, SNX6, SOX2, SPANXN2, SPATA17, SPEF2, SPINK14, SRP72, SRPRB, SUGT1, TADA2A, TAF1D, TAF2, TAFAZZIN, TBC1D20, TBL1XR1, TELO2, THG1L, TIMM23, TIMM29, TMEM167A,
TMEM258, TMEM41B, TOE1, TOMM20, TOMM70, TRAPPC13, TRIM48, TRMT11, TTF1, UBE2S, UCHL5, UGT1A5, UNC50, URM1, USE1, VPS29, VPS37A, VPS51, VPS53, VPS54, VPS72, VRK1, WDR24, WDR48, XPO5,
YEATS4, YIPF5, YWHAE, ZBED11, ZC3H13, ZFAND1, ZFC3H1, ZMAT2, ZMAT5, ZNF273, ZNF431, ZNF484, ZNF585B, ZNF69, ZRSR2
